Organism: Mus musculus
Source: Alliance of Genome Resources disease annotations
Evidence codes: IEA electronic annotation; TAS traceable author statement

Associated genes (27):
- Ap1b1 (adaptor protein complex AP-1, beta 1 subunit): implicated, TAS (Ap1b1<b2b1660Clo>)
- b2b1146Clo: implicated, TAS (b2b1146Clo)
- b2b1200Clo: implicated, TAS (b2b1200Clo)
- b2b1700Clo: implicated, TAS (b2b1700Clo)
- b2b1929Clo: implicated, TAS (b2b1929Clo)
- b2b2059Clo: implicated, TAS (b2b2059Clo)
- b2b227Clo: implicated, TAS (b2b227Clo)
- b2b2350Clo: implicated, TAS (b2b2350Clo)
- Cby1 (chibby family member 1, beta catenin antagonist): implicated, TAS (Cby1<tm1Ktkm>) PMID:19364920; TAS (Cby1<tm1Ktkm>) PMID:21049041
- Ccdc40 (coiled-coil domain containing 40): implicated via orthology, IEA based on ccdc40 (Dre)
- Ciroz (ciliated left-right organizer protein containing ZP-N domains): implicated, TAS (Ciroz<b2b1167Clo>)
- Daw1 (dynein assembly factor with WDR repeat domains 1): implicated, TAS (Daw1<b2b1116Clo>); TAS (Daw1<b2b1584Clo>)
- Dnaaf19 (dynein axonemal assembly factor 19): implicated via orthology, IEA based on dnaaf19 (Dre)
- Dnaaf5 (dynein, axonemal assembly factor 5): implicated via orthology, IEA based on Dnaaf5 (Dme)
- Dnaaf6 (dynein axonemal assembly factor 6): implicated via orthology, IEA based on dnaaf6 (Dre)
- Dnaaf6rt (dynein axonemal assembly factor 6, retrotransposed): implicated via orthology, IEA based on dnaaf6 (Dre)
- Dnah5 (dynein, axonemal, heavy chain 5): implicated, TAS (Dnah5<b2b2451Clo>)
- Dnai2 (dynein axonemal intermediate chain 2): implicated, TAS (Dnai2<b2b3405Clo>)
- Dpcd: implicated, TAS (Dpcd/Poll<Gt(OST280355)Lex>) PMID:20080492
- Nme5 (NME/NM23 family member 5): implicated via orthology, IEA based on nme5 (Dre)
- Odad3 (outer dynein arm docking complex subunit 3): implicated via orthology, IEA based on odad3 (Dre)
- Pcsk5 (proprotein convertase subtilisin/kexin type 5): implicated, TAS (Pcsk5<b2b1549Clo>)
- Slit2 (slit guidance ligand 2): implicated, TAS (Slit2<b2b1200.1Clo>)
- Spef2 (sperm flagellar 2): implicated, TAS (Spef2<bgh>) PMID:21715716
- Ttll1 (tubulin tyrosine ligase-like 1): implicated, TAS (Ttll1<tm1Seto>) PMID:20498047
- Tubb4b (tubulin, beta 4B class IVB): implicated, TAS (Tubb4b<em4Golab>) PMID:38662826; TAS (Tubb4b<em2Golab>) PMID:38662826; TAS (Tubb4b<em5Golab>) PMID:38662826
- Zmynd10 (zinc finger, MYND domain containing 10): implicated via orthology, IEA based on Zmynd10 (Dme)

Further genes annotated to more specific terms (49):
Rsph9, b2b1519Clo, Nme8, Dnajb13, Spag1, Rsph1, Cfap300, Odad4, Lrrc56, Trp73, Ccdc39, Odad2, Dnah7b, Dnaaf2, Cenpf, Dnaaf1, Dnah1, Mbl2, b2b2025Clo, Nek10, Dnah9, Cfap221, Stk36, Dnal1, Drc2,
Hydin, Rsph4a, Clxn, Cfap74, Dnah7a, Ccno, Mcidas, Brwd1, Cfap298, Ttc12, Dnai1, Rsph3a, Rsph3b, Drc1, Dnaaf11, Foxj1, Odad1, Drc4, Gas2l2, Dnah7c, Dnaaf3, Cfap54, Dnah11, Dnaaf4

Disease: primary ciliary dyskinesia
A ciliopathy that is characterized by impaired function of the cilia lining the respiratory tract (lower and upper, sinuses, Eustachian tube, middle ear) and fallopian tube.
Identifier: DOID:9562
Synonyms: immotile ciliary syndrome
Parent terms: is a Ciliary Motility Disorders
Child terms with annotated genes: Kartagener syndrome (19); primary ciliary dyskinesia 55 (1); primary ciliary dyskinesia 46 (1); primary ciliary dyskinesia 47 and lissencephaly (1); primary ciliary dyskinesia 48 (1); primary ciliary dyskinesia 49 (1); primary ciliary dyskinesia 50 (3); primary ciliary dyskinesia 51 (1); primary ciliary dyskinesia 52 (1); primary ciliary dyskinesia 53 (1); primary ciliary dyskinesia 54 (1); primary ciliary dyskinesia 37 (1); primary ciliary dyskinesia 1 (1); Stromme syndrome (1); primary ciliary dyskinesia 21 (1); primary ciliary dyskinesia 22 (1); primary ciliary dyskinesia 14 (2); primary ciliary dyskinesia 3 (1); primary ciliary dyskinesia 29 (1); primary ciliary dyskinesia 12 (1); primary ciliary dyskinesia 11 (1); primary ciliary dyskinesia 32 (2); primary ciliary dyskinesia 18 (1); primary ciliary dyskinesia 7 (1); primary ciliary dyskinesia 6 (1); primary ciliary dyskinesia 28 (1); primary ciliary dyskinesia 19 (1); primary ciliary dyskinesia 23 (1); primary ciliary dyskinesia 34 (1); primary ciliary dyskinesia 27 (1); primary ciliary dyskinesia 10 (1); primary ciliary dyskinesia 16 (1); primary ciliary dyskinesia 25 (1); primary ciliary dyskinesia 5 (1); primary ciliary dyskinesia 13 (1); primary ciliary dyskinesia 33 (1); primary ciliary dyskinesia 35 (1); primary ciliary dyskinesia 17 (1); primary ciliary dyskinesia 9 (1); primary ciliary dyskinesia 15 (1); primary ciliary dyskinesia 30 (1); primary ciliary dyskinesia 20 (1); primary ciliary dyskinesia 2 (1); primary ciliary dyskinesia 26 (1); primary ciliary dyskinesia 24 (1); primary ciliary dyskinesia 36 (2); primary ciliary dyskinesia 44 (1); primary ciliary dyskinesia 38 (1); primary ciliary dyskinesia 40 (1); primary ciliary dyskinesia 39 (1); primary ciliary dyskinesia 42 (1); primary ciliary dyskinesia 43 (1); primary ciliary dyskinesia 45 (1); primary ciliary dyskinesia 41 (1)
